Organism: Drosophila melanogaster
Source: FlyEnrichr library GO Biological Process 2018
Set type: genes annotated to a Gene Ontology biological process

Genes (34):
Sos, tld, ksr, dos, hkb, ush, knk, Ras85D, lin, cnk, hb, Hrs, tor, clos, tup, pnt, rl, drk, Raf, RasGAP1, trk, Ptth, Hsp83, gt, Shc,
sev, csw, tsg, fog, sog, sty, peb, tsl, tll

Gene set: torso signaling pathway (GO:0008293)
